Transcription factor: PROX1 (prospero homeobox 1)
Organism: Homo sapiens
Source: ChEA3, ReMap ChIP-seq library
Content: genes near the strongest ChIP-seq peaks of the factor, merged over experiments

Putative targets (1448):
MT-ND3, MT-TG, MT-TR, MT-ND4L, MT-ND4, MT-CO3, MT-ATP6, MT-ATP8, MT-TK, MT-TH, MT-TS2, MT-TL2, MT-CO2, MT-ND5, MT-TD, MT-TS1, MT-CO1, MT-TY, MT-TC, MT-TN, MT-TA, MT-TW, MT-ND2, MT-TM, MT-TQ,
MT-TI, MT-ND6, MT-TE, MT-CYB, MT-ND1, MT-TL1, MT-TT, MT-TP, MT-RNR2, MT-TV, MT-RNR1, MT-TF, CASC19, ACTN4, IRF2BP2, RN7SL734P, DLGAP1-AS2, DLGAP1-AS1, LINC00184, C1orf116, PFKFB2, SMAD3, S100A2, ARHGAP26-AS1, S100A4,
S100A3, AHNAK, S100A5, S100A11, ITGA6, S100A6, BHLHE40-AS1, CD9, MIR1302-7, AXIN2, BHLHE40, FOSL2, SMCO2, RIPK4, ZNF608, LINC00973, ASB4, KRT19, MIR6747, IRF1, PRF1, RNF43, MIR4648, EPHA2, S100A10,
GTF2IRD1, KRT15, MIR6076, LINC01637, LINC03042, FZD10, FZD10-AS1, ABALON, AIFM3, SUPT4H1, LFNG, LINC01101, ATXN1, TCF7L2, LINC02404, RNA5SP233, ANXA2, LINC01605, BCL2L1, ZNRF3-AS1, EGOT, GPRC5A, YOD1, BMAL2-AS1, MIR6510,
EEF1G, ZNRF3-IT1, MYH7B, LINC00974, LINC02900, LINC01348, RNU7-195P, LINC00511, MIR1288, LINC01978, LINC00886, NECTIN1, MIR4269, RN7SL329P, MYOF, HOXB5, HOXB3, HOXB6, LINC01979, PROX1, INSIG2, RNY1P8, UPK2, RNU6-728P, BCL9L,
LINC02314, CLIC6, NTSR1, CALML3-AS1, RN7SL39P, LGALSL, RNU6-919P, H3C4, ADD3, LINC02288, PROX1-AS1, LIF-AS1, CRYBG2, H2AC7, LINC00656, H2BC7, RBM20, KLF6, LINC01883, TTYH3, H3C6, PER1, H1-3, H2BC9, LINC01910,
MYC, LINC00880, H4C5, H3C7, H2BC8, H2AC8, BCL3, CALML3, PHLDA1, TEAD1, H4C6, ADD3-AS1, H4C4, LINC01730, CXXC5-AS1, GADD45A, H3C8, H4C7, LINC02205, MIR4492, VWA2, MIR2276, TFF3, PLEKHG3, H2BC10,
CASC11, RNA5SP101, NKILA, NEK6, RNU4-10P, PHYHIP, MIR4433B, CXXC5, S100A16, MICAL2, LINC01124, LEKR1, ZNRF3, RN7SL688P, METTL27, RNU4-73P, IL20RA, PMEPA1, SLC1A5, CLIP2, VAMP2, KRT80, IQCJ-SCHIP1-AS1, CTSB, ZFP36L2,
MIR8085, CYP24A1, NAV2-AS4, COL4A2-AS1, KRT75, LINC02874, LINC00592, FAM174B, MIR6814, IRF2BPL, KRT18, MIR7846, TNFRSF1B, KRT6B, ITGB1-DT, HOXB4, SP5, EDAR, LINC01126, LINC01805, GPR37L1, MIR10A, LINC01186, LINC00686, GLRX5,
PAX8-AS1, SCARNA13, B4GALT5, KLF5, AP5S1, ZFP36L1, LRIG1, KRT8, MIR6883, SLC9A8, LIF, CLDN9, ACTB, H4C8, RASSF6, SNHG10, LPXN, LINC02563, IRS2, SNORD83B, OLMALINC, ITGB1, HPCAL1, PDGFA, HKDC1,
ZFP91, RNA5SP327, PHLDB2, POLD4, ZFP91-CNTF, UMODL1, RNU6-1149P, UBC, RN7SKP119, USP3, H2BC5, ARL4A, TNFRSF12A, CA11, LINC02099, LINC00589, CLDN6, SNORD83A, ARHGAP32, CAMK2N1, ACTN1, ADRA1B, H1-4, ELF3-AS1, BMP7-AS1,
MIR29B1, H2BC6, IGF2BP3, LINC02332, RN7SKP288, MIR5188, ACTN1-DT, CASC2, RNU6-450P, FGF3, MIR320A, ARLNC1, POLR3D, RNA5SP478, RAB11FIP2, LINC01381, THOC6, C22orf31, KRT5, FOXF2-DT, MIR29A, LINC00437, MIR4714, NAV2-AS5, TMSB4X,
LBR, S100A14, HCFC1R1, JAKMIP2-AS1, LZTR1, SLX4IP, ABHD2, MIR21, EMP1, CLRN3, RN7SKP239, DLEU1-AS1, PADI1, CCL20, IGFL4, SNORD118, HOXA10-AS, MKKS, RNU1-58P, AP2S1, EPCAM, ASPRV1, MIR196B, GTF3A, GREP1,
PRDM1, TNFRSF1A, UROC1, EPB41L4B, RNA5SP55, MIR499A, SH3PXD2A-AS1, MIR6132, SERPINB1, WNT10A, RN7SL391P, RXFP4, ACTBL2, PDXK, MIR4505, DBP, DCUN1D3, ERI2, GRIN2B, MALAT1, ZNF775, TMEM139, HOXB8, MIR6738, MUC13,
LYRM1, PHF19, MYEOV, RNA5SP448, LINC01819, KRT13, GUCA2B, FOXQ1, LINC02331, PDGFB, MIR548A2, LTBR, TRDD3, PPP3CA, LINC01843, EGLN3-AS1, HOXA7, TRDJ1, RNY1P1, TMBIM1, LINC01342, PLEKHG6, FSCN1, JAK1, GSS,
RN7SL66P, TMEM107, TRNP1, NEAT1, CISH, ELF3, RN7SL668P, MGAT3, TRDJ4, HOXA3, CDX2, NTN5, TRDJ2, RNU5F-1, MAPKAPK3, CHST13, HOXA6, CST5, SLC25A45, FRMD8, FBXO9, TRDJ3, SNORD43, TXNIP, KRT6A,
PKP1, FTL, GPRC5C, SERP2, RNU5D-1, LINC02313, COBL, RN7SL445P, HOXA9, LINC01254, HOXA5, LINC01907, SUN1, KIAA0040, H2BC4, H2AC6, ZBTB7C, TRDC, KIF13B, MIR4645, IGF2R, SMAD7, HM13-AS1, CERK, FAM178B,
LAPTM5, TPX2, RNU2-31P, LGALS3, CBLC, CILK1, MIR614, LINC00895, SPRED2, PDLIM2, ARHGEF38, STYXL2, LINC00239, SEMA3C, PXN, LINC02320, TNS4, ARHGEF2, RECQL5, TRAC, EHF, SH3RF2, SAP30BP, SCNN1A, RPL3,
UBASH3A, LINC00237, ZNF341-AS1, HOXA4, RDH5, CHMP4B, TUFT1, GPR183, RN7SL541P, NOTCH1, CFAP418-AS1, TMEM63A, ABLIM1, HOXA-AS3, RNU6-73P, LINC00316, SRSF10, NALT1, MIR4674, LMTK2, LINC01359, LINC02011, ROCK2, GASAL1, MIR554,
GPA33, CLCF1, PMAIP1, MIR549A, PERP, RNU6-384P, HAS2, MIR4420, HAS2-AS1, KREMEN1, FIBCD1, EML2-AS1, MIR4736, GLRX, MIR4673, ITGA7, BLOC1S1, POLR3GL, RNU6-456P, CASP2, RNA5SP38, LINC01640, DNAJC15, ANKRD34A, PKMYT1,
CTBP2, MACC1, MIR6887, MIR181A1HG, MIR330, TEX48, ZNF683, MALT1, RASA3, MIR26A1, RNU6-968P, PCSK6, TMEM51-AS2, MIR4469, DOCK5, PKP2, PADI3, TRAJ1, ANXA1, KRT6C, MIR3692, KRT7, LINC00881, ITGB4, CGN,
AIRN, FXYD3, HJV, FMNL1, HOOK3, INPP5A, H4C9, NEBL, HEXIM1, RN7SL73P, NEBL-AS1, LAMC2, MIR4316, GUCA2A, TRDV3, PTK2B, KLF9, LMNA, FGD5, JUP, DRC10, MIR6513, TPCN1, RNF170, TRIM35,
RN7SL190P, TRABD2A, JADE2, MIR1208, TRAJ2, JUN, RNU6-157P, MIR3148, JUN-DT, BTBD19, RNU6-758P, FHL2, HOXA10, INAVA, LINC00570, RNU6-1195P, LINC00524, RNU6-1272P, CMIP, MIR222HG, H2BC12, RCSD1, KLRK1, MIR6124, DYNLT4,
HM13, DSP, H2AC12, C3orf52, MB21D2, LINC02413, TRAJ3, BCYRN1, SLC2A1, SLC2A1-DT, CST9, MIR3143, LINC00543, EML2, ECRG4, MIR181A2HG, ANXA3, BIRC3, MEX3A, REPIN1, RNU6-952P, LINC02178, UACA, H2AC11, NTMT1,
TMPRSS3, TGFBR2, LIX1L, H2BC11, TMSB10, CEP55, TM4SF1, TM4SF1-AS1, FUT4, PIWIL4, H3C2, H4C2, BIK, CDH17, H2AC4, RN7SL535P, RN7SL197P, NTRAS, ST14, C6orf132, VSNL1, HEXIM2, RNA5SP44, FGF19, RN7SL392P,
KCNMA1, NR1D1, LINC01714, BAX, PARD6B, ATL2, MINDY1, PRUNE1, MANSC1, TCF23, TRAJ4, ARHGEF19-AS1, TGFBI, LINC02273, RNU6ATAC14P, FBXO31, KHDC4, ZBTB7B, CTNNB1, HES7, MIR6740, RNU6-927P, SFN, RFC2, TENT5B,
LENEP, MAP1LC3B, TRDV2, BICDL2, RNU6-236P, LAMA5, ID2-AS1, GRB7, VIL1, SH3RF1, RN7SL820P, LOH12CR2, BORCS5, CLDN4, ACSL5, SLC16A5, VPS37B, LINC02324, MIR3619, ID2, ZNF860, DNASE1L3, GAPLINC, TYW3, PTPRE,
NANOS3, PPP1R2, MIR3174, SDC4, TDRD1, ITPRIP, DDX47, LINC02038, SSTR1, KLRC4, CRYZ, QPCT, FASLG, RNU6-797P, MPZL3, BCL2L15, LAMA5-AS1, MPZL2, LAMB3, KLRC4-KLRK1, MIR4708, CLIP4, MIR657, SYT1, TMEM270,
SNTB1, EIF3K, CD63, MIR3065, CAPN2, TMEM150B, LINC01485, MRGPRF-AS1, PTP4A2, RHOV, C15orf62, LINC02395, LINC01303, LINC02396, LINC01204, MIR646, DDIT4-AS1, RNU6-194P, RNU1-7P, TRAJ5, MIR26B, SDR16C5, PLCD3, S100A1, LINC01132,
ASPSCR1, MYADM, CARINH, PKM, CDH13, KIZ, LINC01762, MAP4K1, TMEM163, PANDAR, DDIT4, LINC02412, EDN2, PIGC, ACBD4, MIR3663HG, IDNK, MIR3164, CLTB, MIR8058, MRGPRF, CDKN1A, MIR135B, MIEN1, SLC1A4,
ESYT2, TUT1, TRAJ61, HOXA-AS2, H4C1, MIR23A, HOXA11-AS, OLR1, LINC00365, CDC25B, ELK3, TERF2, RN7SL684P, PLAUR, MT2A, CDHR2, CENPB, MIR27A, RN7SL454P, TRAF5, PTPRJ-AS1, LINC01269, TNFRSF10A, LAD1, HIVEP3,
MIR24-2, SGMS2, FLAD1, UQCRHL, SHB, LMO2, KRT74, MIR3663, TMEM52B, KIF2C, MIR4258, YBX3, CD101, CTDSP1, TMEM78, HOXA11, CKS1B, TRAJ6, RNU6-993P, RN7SL806P, ARHGEF12, SHC1, PCBP1, RHPN2, LINC02029,
TRDD2, SEMA4A, SHROOM1, RNA5SP321, RNU5E-6P, TMPRSS2, MIR4728, H3C1, RNU7-80P, ARHGEF38-IT1, PARP16, HPN-AS1, PLK3, TNIP1, RNY4P16, GSTK1, TES, MIR612, TRDD1, BRAT1, KMT5C, ARHGAP42, ABHD6, PAX8, PON2,
RNU6-1067P, MIR3194, NIBAN2, RNU5B-1, LINC01460, TRAJ59, ACTR3, FAIM2, GSG1, PHLDA3, PROB1, MTSS1, SYS1, ANXA9, RNU6-880P, LINC01298, RN7SL636P, CLDN1, LINC02421, CD82, SRMS, VDAC2, ITPR3, PCDH1, HOXA2,
CLDN16, PAQR4, BIN3, CAV1, DIPK1A, LHFPL3-AS2, MIR1247, DIO3OS, HTATIP2, RNU5A-1, LINC00322, RNF44, ALOXE3, GCHFR, RN7SL836P, FNDC11, PTPN22, CCDC186, MIR2110, SOX13, TRIO, RNA5SP192, DYNC2I1, ATP9A, RN7SKP193,
ADGRG1, ADAP1, RPL18, EZR, VILL, AQP2, RNU6-1031P, RNU6-548P, RNU6-970P, NUAK2, SPHK2, PLIN2, RNY4P34, CALML5, KRT7-AS, CLU, MGAT3-AS1, MUL1, ZFP36, TRAJ7, HAVCR1, MIR6716, MIR4632, C20orf203, MIR1250,
ITGA3, LINC01702, LTBP3, ZNF710, VPS18, RNU6-1248P, MAVS, ESYT1, LINC02298, CHMP1B-AS1, CD44-AS1, ZC3H10, TRAJ58, MIR6843, RNA5SP89, S100A13, RN7SL470P, ATP1A1, EZR-AS1, MIR1255A, DIO3, MIR153-2, SYS1-DBNDD2, WNT16, AFAP1L2,
TPM4, RN7SL451P, MIR142, ZNF503, SAE1, DSCAML1, RNA5SP477, TBC1D22A, H1-1, EXPH5, KRT86, ZNF782, ZNF503-AS2, H2BC3, MAP3K14-AS1, ZC3H4, LINC00572, GRAMD4, ATP6V1E2, TRIM2, RFK, PTK6, LINC00479, WNT6, CDC42BPA,
RPL41, TLE4, CAB39, RHOQ, ZNF750, TNFRSF10B, PTTG1IP, RNU2-60P, MIR6731, UGT1A3, HOXA1, TINAGL1, USP6NL, SMIM5, HOTAIRM1, CORO1C, LINC00112, MIRLET7A3, TRAJ57, SPNS2, LIX1, SERPINE1, LRP10, MIR4530, CHMP1B,
RNU6-347P, EHD4-AS1, TLCD5, KCNK18, BATF2, LINC00297, KRT9, NFATC3, TOB1-AS1, HEPHL1, MIR1-1HG, TOB1, NCOA7, RN7SL499P, MIR4763, H3C3, MRPL33, MX2, SCD, TRA2B, MIRLET7B, TGFA, LINC01940, CRMA, LEMD1,
MIR1-1, LINC01855, PLA2G4D, PNRC2, LINC00525, IER2, TRAJ56, MIR4520-1, STX10, MZB1, RN7SL692P, CRPPA-AS1, DLG3-AS1, GDA, LUM, PNKD, MIR559, PPTC7, BLACAT1, CD109, ID1, RNU6-710P, ODAD1, SPATA24, MIR200B,
SLC22A7, PGAP3, TSPAN15, LINC02901, DELEC1, EMP3, ABHD11, AAMP, LRP1, SNAI2, IQCE, LINC02362, GOLGA7B-DT, BAMBI, H6PD, TRAJ9, GOLGA7B, MRPS10, MIR3139, ERCC4, DUSP5, YAP1, CCR7, GPR132, CHTOP,
PLA2G2E, MANSC4, BORCS6, RNU5A-8P, NOTUM, LTBP4, PDK3, ADAM19, RNU6-117P, RN7SKP241, FGF9, UGT1A4, PSMC6, AFF1, STOML1, RNU7-6P, RNA5SP258, PML, MISP, EPC1, EFNB1, PCCA-AS1, VOPP1, XPA, HOTTIP,
LINC01973, ITPKA, IL1R2, STAT6, MIR6872, AMN1, SEMA3B, LINC00460, NHSL3, SEMA3B-AS1, PLAC4, BTBD16, HBEGF, CTSC, EVX1, LINC00392, FUT2, MIR3679, RNU6-390P, PRR13, PSMA3, NOP16, MIR200A, ATP10A, PTGIS,
SORBS1, HOXA13, MIR587, RCAN1, FLNB, MBNL2, ABHD12B, C1QTNF1-AS1, LINC01705, REM2, HIGD2A, SPMIP3, IL10, BACE2-IT1, JAML, FOSL1, RN7SL328P, PAQR6, AMPD3, B3GALT5-AS1, MIDEAS, MIR133A2, LINC00676, DSG1-AS1, TSPAN14,
DSG2, RHOF, CD3E, LINC01165, PLEKHG2, KREMEN2, LINC02289, HNF4A-AS1, RN7SL783P, CDH26, LSMEM2, DCAF11, BMP7, SACK1E, MBOAT2, AFG3L2, RN7SL368P, RNU7-143P, ATP5F1EP2, TANC1, MIR3193, TTLL1, MIR4470, LDLR, WARS1,
ARF6, SGPP2, ERO1A, LINC00111, NRL, CAPN8, BICDL3P, ASPH, USP47, FALEC, MIR613, MIR548G, HNF4A, LINC01089, CDC42EP4, RNU6-189P, RAPGEF1, ZNF114, LINC01825, UGT1A5, PDZD8, WDR25, CDH1, RNA5SP429, TSPOAP1,
RNU6ATAC38P, SMPDL3A, BCL6, PPP1R9B, AMHR2, KRT71, KLK5, IGSF23, MAN1A1, SETD1B, GSN-AS1, KLK6, BACE2, ANXA11, LOXL4, CECR3, PTK7, TNNI1, NCKAP5-IT1, MIR3197, FBXO32, ADM, GLI1, LGR6, PAX7,
PCDH19, H1-6, RNVU1-6, MYH9, LINC01554, ZBED2, MIR429, CARD10, ECM1, LINC01581, GPR35, DACT2, MGAT5, SALL1, SPEF1, RNU6ATAC2P, COMTD1, C17orf100, MED29, MYO15B, CYB5B, AP1S1, ARMC7, TRAJ54, MALL,
TRAJ10, MED31, TNIK, RNF145, RNU6-406P, PAF1, C19orf33, LINC01719, P3H4, KYAT1, ZDHHC9, LINC01116, FXYD1, RN7SL481P, NR4A2, NPAS2, GPRC5D-AS1, MIR4287, MIR2117, DCPS, PKD1L1-AS1, MIR2117HG, FKBP10, BMAL2, JAGN1,
WASF2, MBNL1-AS1, EFNA4, MAGI1-IT1, RN7SL704P, IFT25, C1QTNF8, NUMB, LINC01117, RNU7-129P, RNU4-81P, LRRC42, LINC01004, SREBF2, MIR6827, MIR4424, LIVAR, LRRC8A, RMDN3, RAPGEFL1, RNU6-8, WFDC3, DNTTIP1, BNIP5, B3GNT3,
EVX1-AS, TNFRSF10C, C1QTNF1, FNBP1L, CD7, ENTPD6, PCK1, SBF1, NACA2, CERS2, CDK6, AMOT, LURAP1L-AS1, CPA5, PRKCG, KRT81, PHGR1, CXCL17, RN7SL265P, MT3, RNA5SP169, MIR5584, MIR181C, BGLAP, ENDOD1,
TRAV29DV5, MIR4653, TRAJ53, RNU6-7, KRT73-AS1, EPB41L1, MTMR11, CEP295NL, KLF3-AS1, TACR2, KRT72, C2CD5, HID1-AS1, ETV3, MIR181D, GNAT1, MIR4715, SECTM1, RNU6-642P, IFRD2, PCBP1-AS1, RNU4-2, BFSP1, EFNA3, LINC02532,
GLI3, ODC1, LINC01932, MIR4639, ABTB2, HOXB9, RNU6-884P, USH1C, NFIA, HSPB1, TMEM51, TMEM51-AS1, TFF2, KLF3, SLC37A1, LINC00857, RNU6-869P, APOLD1, RASSF9, RN7SKP226, HEXB, MIR3190, RTL10, PRELID3B, GNB1L,
TRAJ11, RNU7-25P, OSM, ENC1, C9orf50, MIR1262, PLA2G4E, CDKN1B, RNU6-793P, SLC23A1, RASA3-IT1, LRP1-AS, ANLN, APCDD1, GSDMA, FAM110C, RSPH1, LINC01779, SCN5A, FXYD2, MATCAP2, MT1E, ITGA1, PELO, LINC02419,
INHBE, ARL2, ARL2-SNX15, SOWAHA, PPP1R13L, POLR1G, ZNRD2-DT, ZNRD2, RNU4-1, DSTN, MIR3937, TBL1XR1, MIR638, LINC02541, LINC00426, KMT2E, TMEM214, ERLN, VGF, IL17RE, KCMF1, TBC1D23, SFXN3, PDZD7, RN7SL815P,
SFMBT1, TMEM105, DNM2, PSD2-AS1, KMT2E-AS1, FAM53B-AS1, ADAMTS17, SORL1, CACHD1, SIPA1L3, NAA80, GSX1, HYAL3, CCNL1, TRAJ12, PHLDB1, ANKRD40CL, NRP2, LINC02004, HID1, ADAMTS14, PHGDH, AJUBA, MIR8059, GABARAPL1,
BCOR, WWC3-AS1, GAL3ST2, SNHG28, SLFN5, PFDN4, RAB8A, FAM9B, C1orf210, DEPDC7, URAD, KRT36, KIAA0087, PYGO2, PTCH1, MMP25, PDLIM4, TTC39C, OTOG, COX6B2, HSD17B2, MED24, MATN1
